Organism: Mus musculus
Source: MSigDB 2026.2.Mm, GO biological process

Members (66):
Abcg1, Abcg4, Acat2, Akt1, Apoa1, Apob, Apoe, Aqp8, Arv1, Ces1a, Ces1e, Ces1f, Cftr, Ch25h, Chlsn, Cyp51, Cyp7a1, Dhcr24, Dhcr7, Ebp, Erlin1, Erlin2, Faxdc2, Fdft1, Fdps,
Fgf1, G6pd2, G6pdx, Gnai1, Gpr146, Hmgcr, Hmgcs1, Hsd17b7, Idi1, Idi2, Insig1, Insig2, Kpnb1, Lbr, Lipa, Lpcat3, Lss, Mapk1, Marchf6, Mbtps1, Mbtps2, Msmo1, Mvd, Mvk, Npc1l1,
Npy1r, Nsdhl, Paqr3, Pck1, Pex2, Pmvk, Prkaca, Qki, Sc5d, Scap, Scp2, Sec14l2, Sqle, Srebf1, Srebf2, Tm7sf2

Set: GOBP_STEROL_BIOSYNTHETIC_PROCESS
sterol biosynthetic process
Exact source: GO:0016126
